GO term: precorrin-2 dehydrogenase activity
Species: Aspergillus nidulans FGSC A4
Database: Gene Ontology annotations
Description: Catalysis of the reaction: NAD+ + precorrin-2 = 2 H+ + NADH + sirohydrochlorin.
Identifier: GO:0043115
Synonyms: 1,3-dimethyluroporphyrinogen III dehydrogenase activity; dihydrosirohydrochlorin dehydrogenase activity
Parent terms: is a oxidoreductase activity, acting on the CH-CH group of donors, NAD or NADP as acceptor
Aspect: molecular function
Evidence codes: IBA biological aspect of ancestor; IEA electronic annotation

Genes annotated directly (1):
- ANIA_06710 (bifunctional precorrin-2 dehydrogenase/sirohydrochlorin ferrochelatase MET8): enables, IBA; IEA
